# IL31RA

Organism: Homo sapiens
Source: miEAA, miRTarBase mature

microRNAs (14):
- hsa-miR-6743-5p
- hsa-miR-182-5p
- hsa-miR-936
- hsa-miR-96-5p
- hsa-miR-4763-3p
- hsa-miR-1207-5p
- hsa-miR-335-5p
- hsa-miR-7150
- hsa-miR-4688
- hsa-miR-1909-3p
- hsa-miR-486-3p
- hsa-miR-1271-5p
- hsa-miR-4736
- hsa-miR-6722-3p
